Rectal fistula (HP:0100590)
Homo sapiens, Enrichr library Human Phenotype Ontology

Set type: genes associated with a phenotype
Resource: http://www.human-phenotype-ontology.org/

Genes (9):
IL10RB, UBR1, FREM1, KIF7, RECQL4, SALL4, MKKS, SALL1, MNX1
